# GO0071479 cellular response to ionizing radiation

Organism: Homo sapiens
Source: miEAA, miRWalk GO mature

microRNAs (119):
hsa-miR-30c-5p, hsa-miR-449a, hsa-miR-605-5p, hsa-miR-148b-3p, hsa-miR-943, hsa-miR-503-5p, hsa-miR-335-5p, hsa-miR-769-5p, hsa-miR-9-3p, hsa-miR-216a-5p, hsa-miR-142-3p, hsa-miR-25-3p, hsa-miR-155-5p, hsa-miR-183-5p, hsa-miR-504-5p, hsa-miR-345-5p, hsa-miR-24-3p, hsa-miR-454-3p, hsa-miR-520h, hsa-miR-203a-3p, hsa-let-7b-5p, hsa-miR-196a-5p, hsa-let-7c-5p, hsa-miR-519e-3p, hsa-miR-192-5p,
hsa-miR-324-5p, hsa-miR-128-3p, hsa-miR-199a-5p, hsa-miR-331-3p, hsa-miR-208b-3p, hsa-miR-519a-3p, hsa-miR-1229-3p, hsa-miR-30a-5p, hsa-miR-106a-5p, hsa-miR-132-3p, hsa-miR-545-3p, hsa-miR-363-3p, hsa-miR-423-3p, hsa-miR-30d-5p, hsa-miR-181a-5p, hsa-miR-17-5p, hsa-miR-215-5p, hsa-miR-200a-3p, hsa-miR-519d-3p, hsa-miR-340-5p, hsa-miR-125b-5p, hsa-miR-520a-3p, hsa-miR-1285-3p, hsa-miR-214-3p, hsa-miR-20b-5p,
hsa-miR-96-5p, hsa-miR-181b-5p, hsa-miR-193b-3p, hsa-miR-615-3p, hsa-miR-505-5p, hsa-miR-372-3p, hsa-miR-519b-3p, hsa-miR-630, hsa-miR-34a-5p, hsa-miR-181c-5p, hsa-miR-145-5p, hsa-miR-208a-3p, hsa-miR-9-5p, hsa-miR-125a-5p, hsa-miR-150-5p, hsa-miR-374a-5p, hsa-miR-27a-3p, hsa-miR-92b-3p, hsa-miR-146b-5p, hsa-miR-7-5p, hsa-miR-146a-5p, hsa-let-7f-5p, hsa-miR-217-5p, hsa-miR-21-5p, hsa-miR-28-5p,
hsa-miR-515-3p, hsa-miR-221-3p, hsa-miR-20a-5p, hsa-miR-380-5p, hsa-miR-26b-5p, hsa-miR-223-3p, hsa-miR-204-5p, hsa-miR-124-3p, hsa-miR-15a-5p, hsa-miR-302a-3p, hsa-miR-10b-5p, hsa-miR-106b-5p, hsa-miR-299-5p, hsa-miR-298, hsa-miR-421, hsa-miR-320a-3p, hsa-miR-654-3p, hsa-miR-520b-3p, hsa-miR-572, hsa-let-7d-5p, hsa-miR-608, hsa-miR-16-5p, hsa-miR-222-3p, hsa-miR-612, hsa-miR-186-5p,
hsa-miR-433-3p, hsa-miR-93-5p, hsa-miR-1260b, hsa-miR-1-3p, hsa-miR-98-5p, hsa-miR-519c-3p, hsa-miR-375-3p, hsa-miR-181d-5p, hsa-let-7a-5p, hsa-miR-639, hsa-miR-138-5p, hsa-miR-449b-5p, hsa-miR-657, hsa-miR-100-5p, hsa-miR-182-5p, hsa-miR-485-5p, hsa-miR-378a-3p, hsa-miR-942-5p, hsa-miR-141-3p
